PMC6547541-13059 2019 1713 MOESM2 ESM.xlsx-Eig DN-Unnamed 66
Homo sapiens, Enrichr library Rummagene signatures

Study: PMC6547541
Set type: gene sets mined from supplementary tables of open-access papers
Resource: https://rummagene.com/

Labelled down (23):
SGK1, SMAD6, TCF3, TRPM4, TLR3, SPTBN5, SLC9A1, TNFRSF10A, PPM1J, VTN, SECTM1, RIPK3, ZBTB16, TNFRSF10D, UBA7, TCIRG1, TNFRSF10C, SP100, SMARCD1, TCEA3, TMEM102, RPS6KB2, TNFRSF10B
